Organism: Homo sapiens
Source: Enrichr library Rare Diseases GeneRIF Gene Lists
Set type: genes associated with a disease
Resource: https://www.ncbi.nlm.nih.gov/gene/about-generif

Genes (80):
- TGM1 (transglutaminase 1)
- SQSTM1 (sequestosome 1)
- FAIM2 (Fas apoptotic inhibitory molecule 2)
- CLU (clusterin)
- MAF (MAF bZIP transcription factor)
- APP (amyloid beta precursor protein)
- FOXP2 (forkhead box P2)
- LHCGR (luteinizing hormone/choriogonadotropin receptor)
- SEC16B (SEC16 homolog B, endoplasmic reticulum export factor)
- DYRK1A (dual specificity tyrosine phosphorylation regulated kinase 1A)
- TARDBP (TAR DNA binding protein)
- MC4R (melanocortin 4 receptor)
- ETV5 (ETS variant transcription factor 5)
- SNCA (synuclein alpha)
- PIN1 (peptidylprolyl cis/trans isomerase, NIMA-interacting 1)
- BDNF (brain derived neurotrophic factor)
- BACE1 (beta-secretase 1)
- MTCH2 (mitochondrial carrier 2)
- PLAAT4 (phospholipase A and acyltransferase 4)
- PRDX2 (peroxiredoxin 2)
- GRN (granulin precursor)
- SLC26A5 (solute carrier family 26 member 5)
- IRS1 (insulin receptor substrate 1)
- MYC (MYC proto-oncogene, bHLH transcription factor)
- PSEN1 (presenilin 1)
- ADAMTS1 (ADAM metallopeptidase with thrombospondin type 1 motif 1)
- PRL (prolactin)
- PRDX6 (peroxiredoxin 6)
- CFTR (CF transmembrane conductance regulator)
- ADORA1 (adenosine A1 receptor)
- ATAD3A (ATPase family AAA domain containing 3A)
- NPC1 (NPC intracellular cholesterol transporter 1)
- KPNA2 (karyopherin subunit alpha 2)
- APOE (apolipoprotein E)
- CHRNA7 (cholinergic receptor nicotinic alpha 7 subunit)
- CDK5R1 (cyclin dependent kinase 5 regulatory subunit 1)
- HSPB2 (heat shock protein family B (small) member 2)
- HSPA5 (heat shock protein family A (Hsp70) member 5)
- CRYAB (crystallin alpha B)
- UBQLN2 (ubiquilin 2)
- NEGR1 (neuronal growth regulator 1)
- LRRK2 (leucine rich repeat kinase 2)
- ATAD3B (ATPase family AAA domain containing 3B)
- NOTCH3 (notch receptor 3)
- GNPDA2 (glucosamine-6-phosphate deaminase 2)
- PICALM (phosphatidylinositol binding clathrin assembly protein)
- PRDX1 (peroxiredoxin 1)
- PRDX3 (peroxiredoxin 3)
- RHOA (ras homolog family member A)
- SMPD1 (sphingomyelin phosphodiesterase 1)
- CAPN2 (calpain 2)
- FUS (FUS DNA/RNA binding protein)
- DPYSL2 (dihydropyrimidinase like 2)
- GNPTAB (N-acetylglucosamine-1-phosphate transferase subunits alpha and beta)
- TLR4 (toll like receptor 4)
- STH (saitohin)
- SH2B1 (SH2B adaptor protein 1)
- MSI1 (musashi RNA binding protein 1)
- LOC643387
- IAPP (islet amyloid polypeptide)
- HSP90B1 (heat shock protein 90 beta family member 1)
- FKBP4 (FKBP prolyl isomerase 4)
- ATAD3C (ATPase family AAA domain containing 3C)
- CTSD (cathepsin D)
- NGF (nerve growth factor)
- CHRFAM7A (CHRNA7 (exons 5-10) and FAM7A (exons A-E) fusion)
- SP1 (Sp1 transcription factor)
- NPC2 (NPC intracellular cholesterol transporter 2)
- PRKAB1 (protein kinase AMP-activated non-catalytic subunit beta 1)
- FIG4 (FIG4 phosphoinositide 5-phosphatase)
- SREBF2 (sterol regulatory element binding transcription factor 2)
- TMEM18 (transmembrane protein 18)
- TP73 (tumor protein p73)
- HSF1 (heat shock transcription factor 1)
- MAPT (microtubule associated protein tau)
- CHI3L1 (chitinase 3 like 1)
- SFPQ (splicing factor proline and glutamine rich)
- KCTD15 (potassium channel tetramerization domain containing 15)
- GRK2 (G protein-coupled receptor kinase 2)
- PARK7 (Parkinsonism associated deglycase)

Set: Pick's disease
